# initial mitotic spindle pole body separation

Organism: Candida dubliniensis CD36
Source: Gene Ontology annotations
Aspect: biological process
Evidence codes: IEA electronic annotation

The release of duplicated mitotic spindle pole bodies (SPBs) that begins with the nucleation of microtubules from each SPB within the nucleus, leading to V-shaped spindle microtubules. Interpolar microtubules that elongate from each pole are interconnected, forming overlapping microtubules. Capturing and antiparallel sliding apart of microtubules promotes the initial separation of the SPB.

Genes annotated directly (1):
- NUF2 (kinetochore-associated Ndc80 complex subunit): acts upstream of or within, IEA

Identifier: GO:0000073
Parent terms: is a spindle pole body separation; is a mitotic cell cycle process; part of mitotic spindle formation (spindle phase one); part of mitotic spindle pole body organization
